GO0043498 cell surface binding
Mus musculus, miEAA, miRWalk GO mature

microRNAs (11):
mmu-miR-124-3p mmu-miR-149-5p mmu-miR-150-5p mmu-miR-16-5p mmu-miR-17-5p mmu-miR-1a-3p mmu-miR-20b-5p mmu-miR-223-3p mmu-miR-31-5p mmu-miR-340-5p mmu-miR-93-5p
